Organism: Homo sapiens
Source: Harmonizome dataset HMDB Metabolites of Enzymes
Set type: metabolite
Association: protein-metabolite associations by manual literature curation
Measurement: association by literature curation

Genes (77):
LPCAT2, PLA2G2E, ATP8B1, PCYT1A, PLSCR2, LCAT, PLD4, PEBP4, PLA2G12B, PITPNA, PLD6, PLA2G4E, PITPNM3, PLTP, PLA2G5, PEMT, PLA2G4B, PLA2G2F, APOA5, PITPNM2, ATP8B2, ATP8B4, PLA2G3, SGMS2, ATP11A,
PLSCR1, PLSCR4, ATP9A, PEBP1, PLD2, PLA2G1B, PLD1, PLA2G6, ATP10D, PLA2G12A, ATP11B, LPCAT1, LYPLA2, ATP8A1, LPCAT3, PLSCR5, ATP11C, PLA2G2C, PLSCR3, PITPNM1, PCYT1B, PLB1, PLA2G4A, CHPT1, ABCB4,
CLC, PITPNB, ATP8A2, PLCD3, BDH1, LRAT, LYPLA1, PLA2G2A, CHKA, CEPT1, PLA2G10, PLD3, ARFGAP1, ATP10A, PLA2G2D, MOGAT2, PLA2G4C, PLA2G4F, PTDSS1, PLA2G4D, PNPLA6, PCTP, ATP10B, PLA2G15, SCGB1A1,
SGMS1, ATP8B3

Set: PC(20:2(11Z,14Z)/24:0)
Link: http://www.hmdb.ca/metabolites/HMDB08355
